Organism: Homo sapiens
Source: Enrichr library Rummagene transcription factors
Set type: gene sets mined from supplementary tables of open-access papers
Resource: https://rummagene.com/

Genes (99):
ACSL4, ADAM17, AGFG1, ALCAM, AMPD3, ANKS1A, AP3B1, ASPH, ATP11A, ATP6V1C1, BAIAP2L1, BCL2L11, BMP2K, BNIP2, CDC40, CDC42EP3, CEP170, CERT1, CLEC4D, CPEB3, CPNE3, CR1, CR1L, CSGALNACT2, DACH1,
DDIAS, DNAJC13, DPYD, DSE, ELL2, EPS15, ETS2, EXOC6, F5, FAM151B, FAR1, FGD4, FIG4, FKBP15, FOXN2, GABRR2, GALNT7, GNB4, GNS, GORASP1, HIF1A, HK2, HK3, IRAK3, JAK2,
KDM1B, KIF1B, KLHL5, LARP4B, LRRFIP2, LRRK1, MAML3, MAP3K1, MCTP1, MEF2A, MOB1A, MTF1, MTM1, MTPN, MYO10, NAIP, NEK6, NOTCH2, PDCD6IP, PGGT1B, PHKA2, PIK3AP1, PIP5K1A, PRKCB, PXK,
RAD23B, RB1, RHOT1, RNF146, RNF41, SLC35A5, SLC49A4, SLC8A1, SNX3, SPPL2A, ST6GALNAC3, STX12, SYK, TLR5, TMEM131, TMEM165, TUBGCP3, UBE2J1, USP8, WASHC4, WDFY2, WSB1, ZNF106, ZSWIM6

Set: PMC4580625-pone.0138726.s006.xlsx-Immune Molecular modules-MEF2A Mod MEF2A
Study: PMC4580625
